Signature: Leukemia_Yeoh02_01genes_T-ALL
Species: Homo sapiens
Database: GeneSigDB
Description: Table 12f. Genes selected by CFS (chosen so that they have high correlation with the corresponding class and low correlation with each other): T-ALL
Tissue: Leukemia
Study organism: Human
Platform: affy_HG-U95Av2
Source paper: PMID 12086872, Table12f1

Genes (1):
CD3D
